Pathway: Lansoprazole Metabolism Pathway
Species: Mus musculus
Database: PathWhiz, Enrichment Map gene sets
Identifier: PW000590
Note: members projected from human orthologs

Genes (2):
- Atp4a (ATPase, H+/K+ exchanging, gastric, alpha polypeptide)
- Atp4b (ATPase, H+/K+ exchanging, beta polypeptide)
